# mitotic cytokinesis checkpoint signaling

Organism: Gallus gallus
Source: Gene Ontology annotations
Aspect: biological process
Evidence codes: IBA biological aspect of ancestor; IEA electronic annotation

A signaling process that contributes to a mitotic cell cycle checkpoint that detects a defect in cytokinesis and prevents further rounds of nuclear division until cytokinesis is completed.

Genes annotated directly (3):
- CHMP4C (charged multivesicular body protein 4C): involved in, IEA
- VPS4A (vacuolar protein sorting 4 homolog A): involved in, IEA
- ZFYVE19 (zinc finger FYVE-type containing 19): involved in, IBA; IEA

Identifier: GO:0044878
Synonyms: mitotic cytokinesis checkpoint; signal transduction involved in mitotic cytokinesis checkpoint; signaling pathway involved in mitotic cytokinesis checkpoint; signalling cascade involved in mitotic cytokinesis checkpoint
Parent terms: is a mitotic cell cycle checkpoint signaling; is a negative regulation of G2/M transition of mitotic cell cycle
